GO term: molybdopterin cofactor binding
Species: Danio rerio
Database: Gene Ontology annotations
Description: Binding to a molybdopterin cofactor (Moco), essential for the catalytic activity of some enzymes, e.g. sulfite oxidase, xanthine dehydrogenase, and aldehyde oxidase. The cofactor consists of a mononuclear molybdenum (Mo-molybdopterin) or tungsten ion (W-molybdopterin) coordinated by one or two molybdopterin ligands.
Identifier: GO:0043546
Synonyms: Moco binding
Parent terms: is a binding
Aspect: molecular function
Evidence codes: IBA biological aspect of ancestor; IEA electronic annotation

Genes annotated directly (3):
- marc1 (mitochondrial amidoxime reducing component 1): enables, IBA
- suox (sulfite oxidase): enables, IBA
- xdh (xanthine dehydrogenase): enables, IEA
